Organism: Mus musculus
Source: DoRothEA
Confidence scale: A (highest, curated) to E (lowest, predicted from motifs or co-expression)

Confidence A, negative mode of regulation (10):
- Apex1 (apurinic/apyrimidinic endonuclease 1)
- Ccm2 (cerebral cavernous malformation 2)
- Cybb (cytochrome b-245, beta polypeptide)
- Drc8 (dynein regulatory complex subunit 8)
- Epo (erythropoietin)
- Gulp1 (GULP, engulfment adaptor PTB domain containing 1)
- Pnpla8 (patatin-like phospholipase domain containing 8)
- Pparg (peroxisome proliferator activated receptor gamma)
- Sgk1 (serum/glucocorticoid regulated kinase 1)
- Tgfb2 (transforming growth factor, beta 2)

Confidence A, positive mode of regulation (29):
- Ackr1 (atypical chemokine receptor 1)
- Amotl1 (angiomotin-like 1)
- Angpt2 (angiopoietin 2)
- Ar (androgen receptor)
- Arrdc4 (arrestin domain containing 4)
- AW551984 (expressed sequence AW551984)
- Ccrl2 (C-C motif chemokine receptor-like 2)
- Ctsh (cathepsin H)
- Dpysl2 (dihydropyrimidinase-like 2)
- Elmo1 (engulfment and cell motility 1)
- Fcer1a (Fc receptor, IgE, high affinity I, alpha polypeptide)
- Fdps (farnesyl diphosphate synthetase)
- Foxo3 (forkhead box O3)
- Gata1 (GATA binding protein 1)
- Gpr146 (G protein-coupled receptor 146)
- Hmgb1 (high mobility group box 1)
- Htr5a (5-hydroxytryptamine (serotonin) receptor 5A)
- Icam4 (intercellular adhesion molecule 4)
- Il1rl1 (interleukin 1 receptor-like 1)
- Lyl1 (lymphoblastomic leukemia 1)
- Ms4a2 (membrane-spanning 4-domains, subfamily A, member 2)
- Myc (Myc proto-oncogene, bHLH transcription factor)
- Nos3 (nitric oxide synthase 3, endothelial cell)
- Pecam1 (platelet/endothelial cell adhesion molecule 1)
- Ppp1r15a (protein phosphatase 1, regulatory subunit 15A)
- Psd4 (pleckstrin and Sec7 domain containing 4)
- Tnfaip8l1 (tumor necrosis factor, alpha-induced protein 8-like 1)
- Vwa5a (von Willebrand factor A domain containing 5A)
- Wt1 (WT1 transcription factor)

Transcription factor: Gata2 (GATA binding protein 2)
